developmental and epileptic encephalopathy 28
Drosophila melanogaster, Alliance of Genome Resources disease annotations

A developmental and epileptic encephalopathy characterized by onset in the first months of life of refractory seizures, severe axial hypotonia, and profoundly impaired psychomotor development that has material basis in homozygous or compound heterozygous mutation in the WWOX gene on chromosome 16q23.

Identifier: DOID:0080452
Synonyms: DEE28; early infantile epileptic encephalopathy 28; EIEE28
Parent terms: is a early infantile epileptic encephalopathy; is a autosomal recessive disease; is a developmental and epileptic encephalopathy
Evidence codes: IEA electronic annotation

Associated genes (1):
- Wwox (WW domain containing oxidoreductase): implicated via orthology, IEA based on WWOX (Hsa)
